Organism: Homo sapiens
Source: CellMarker 2.0
Tissue: Skin
Condition: Primary cutaneous B cell lymphoma

Marker genes (1):
- CX3CR1 (C-X3-C motif chemokine receptor 1): experiment (PMID 33482123)

Cell type: Natural killer cell, Skin, Primary cutaneous B cell lymphoma
Cell Ontology: CL:0000623
Papers: Oncolytic virotherapy-mediated anti-tumor response: a single-cell perspective. Cancer cell 2021 (PMID 33482123)
